# regulation of cytoplasmic translational initiation in response to stress

Organism: Caenorhabditis elegans
Source: Gene Ontology annotations
Aspect: biological process
Evidence codes: ISS sequence or structural similarity

Modulation of the frequency, rate or extent of cytoplasmic translational initiation as a result of a stimulus indicating the organism is under stress. The stress is usually, but not necessarily, exogenous (e.g. temperature, humidity, ionizing radiation).

Genes annotated directly (1):
- impt-1 (Protein IMPACT homolog): involved in, ISS

Identifier: GO:1990611
Parent terms: is a regulation of translational initiation in response to stress; is a regulation of cytoplasmic translational initiation; is a regulation of cytoplasmic translation in response to stress
